Compound: galactose-1-phosphate
Organism: Homo sapiens
Source: DSigDB
Evidence: text mining of abstracts

Genes named with it (2):
- GALT (galactose-1-phosphate uridylyltransferase): PMID 22736462, 20519569, 19942659, 22461411, 23758052, 22018723
- GCK (glucokinase): PMID 22633137, 20696150, 22324294, 22154682, 22018723, 22018723
